regulation of interferon-gamma production
Homo sapiens, miEAA, miRPathDB GO Biological process mature

microRNAs (6):
hsa-miR-21-5p, hsa-miR-148a-3p, hsa-miR-187-3p, hsa-miR-125b-5p, hsa-miR-152-3p, hsa-miR-503-3p
